Gene list: SMC1A
Organism: Homo sapiens
Source: Harmonizome dataset MSigDB Cancer Gene Co-expression Modules
Set type: co-expressed gene
Association: gene-gene associations by co-expression of genes across collections of microarray samples
Measurement: gene expression by microarray or RNA-seq
structural maintenance of chromosomes 1A. Proper cohesion of sister chromatids is a prerequisite for the correct segregation of chromosomes during cell division. The cohesin multiprotein complex is required for sister chromatid cohesion. This complex is composed partly of two structural maintenance of chromosomes (SMC) proteins, SMC3 and either SMC1B or the protein encoded by this gene. Most of the cohesin complexes dissociate from the chromosomes before mitosis, although those complexes at the kinetochore remain. Therefore, the encoded protein is thought to be an important part of functional kinetochores. In addition, this protein interacts with BRCA1 and is phosphorylated by ATM, indicating a potential role for this protein in DNA repair. This gene, which belongs to the SMC gene family, is located in an area of the X-chromosome that escapes X inactivation. Mutations in this gene result in Cornelia de Lange syndrome. Alternative splicing results in multiple transcript variants encoding different isoforms. [provided by RefSeq, Jul 2013] (NCBI Entrez Gene Database, 8243)
Link: http://www.broadinstitute.org/gsea/msigdb/cards/MORF_SMC1L1

Genes (86):
- MSH2 (mutS homolog 2)
- ATP5PF (ATP synthase peripheral stalk subunit F6)
- PSIP1 (PC4 and SRSF1 interacting protein 1)
- SNRNP200 (small nuclear ribonucleoprotein U5 subunit 200)
- HNRNPF (heterogeneous nuclear ribonucleoprotein F)
- SMARCA4 (SWI/SNF related BAF chromatin remodeling complex subunit ATPase 4)
- DHX15 (DEAH-box helicase 15)
- EIF4H (eukaryotic translation initiation factor 4H)
- HNRNPK (heterogeneous nuclear ribonucleoprotein K)
- CNBP (CCHC-type zinc finger nucleic acid binding protein)
- HNRNPAB (heterogeneous nuclear ribonucleoprotein A/B)
- RAD23A (RAD23 nucleotide excision repair protein A)
- PSMA3 (proteasome 20S subunit alpha 3)
- TARDBP (TAR DNA binding protein)
- LMNB1 (lamin B1)
- MCM3 (minichromosome maintenance complex component 3)
- HAT1 (histone acetyltransferase 1)
- ANAPC5 (anaphase promoting complex subunit 5)
- MCM7 (minichromosome maintenance complex component 7)
- LAS1L (LAS1 like ribosome biogenesis factor)
- NDUFS3 (NADH:ubiquinone oxidoreductase core subunit S3)
- CENPM (centromere protein M)
- ACLY (ATP citrate lyase)
- PRRC2C (proline rich coiled-coil 2C)
- STARD7 (StAR related lipid transfer domain containing 7)
- SNRPG (small nuclear ribonucleoprotein polypeptide G)
- SRSF1 (serine and arginine rich splicing factor 1)
- HNRNPA2B1 (heterogeneous nuclear ribonucleoprotein A2/B1)
- MCM5 (minichromosome maintenance complex component 5)
- CBX3 (chromobox 3)
- G3BP1 (G3BP stress granule assembly factor 1)
- HNRNPR (heterogeneous nuclear ribonucleoprotein R)
- UBE2L3 (ubiquitin conjugating enzyme E2 L3)
- KHDRBS1 (KH RNA binding domain containing, signal transduction associated 1)
- CTCF (CCCTC-binding factor)
- U2SURP (U2 snRNP associated SURP domain containing)
- HNRNPD (heterogeneous nuclear ribonucleoprotein D)
- RRM1 (ribonucleotide reductase catalytic subunit M1)
- PARP1 (poly(ADP-ribose) polymerase 1)
- HNRNPU (heterogeneous nuclear ribonucleoprotein U)
- USP1 (ubiquitin specific peptidase 1)
- BANF1 (barrier to autointegration nuclear assembly factor 1)
- HDAC1 (histone deacetylase 1)
- GDI2 (GDP dissociation inhibitor 2)
- UBA2 (ubiquitin like modifier activating enzyme 2)
- TCP1 (t-complex 1)
- H2AZ1 (H2A.Z variant histone 1)
- BUB3 (BUB3 mitotic checkpoint protein)
- XPO1 (exportin 1)
- ICE1 (interactor of little elongation complex ELL subunit 1)
- DEK (DEK proto-oncogene)
- NUCLEOLIN (nucleolin multifunctional protein)
- CCT2 (chaperonin containing TCP1 subunit 2)
- SLBP (stem-loop histone mRNA binding protein)
- XRCC6 (X-ray repair cross complementing 6)
- NUP153 (nucleoporin 153)
- SET (SET nuclear proto-oncogene)
- SMC1A (structural maintenance of chromosomes 1A)
- RBMX (RNA binding motif protein X-linked)
- UQCRC2 (ubiquinol-cytochrome c reductase core protein 2)
- POLE3 (DNA polymerase epsilon 3, accessory subunit)
- EED (embryonic ectoderm development)
- GPN1 (GPN-loop GTPase 1)
- ELAC2 (elaC ribonuclease Z 2)
- PSME2 (proteasome activator subunit 2)
- CHERP (calcium homeostasis endoplasmic reticulum protein)
- TRA2B (transformer 2 beta homolog)
- IFT25 (intraflagellar transport 25)
- NONO (non-POU domain containing octamer binding)
- COPS5 (COP9 signalosome subunit 5)
- DLD (dihydrolipoamide dehydrogenase)
- TRIM28 (tripartite motif containing 28)
- G3BP2 (G3BP stress granule assembly factor 2)
- MSH6 (mutS homolog 6)
- RRM2 (ribonucleotide reductase regulatory subunit M2)
- SYNCRIP (synaptotagmin binding cytoplasmic RNA interacting protein)
- POLA2 (DNA polymerase alpha 2, accessory subunit)
- PTBP1 (polypyrimidine tract binding protein 1)
- HNRNPM (heterogeneous nuclear ribonucleoprotein M)
- PCNA (proliferating cell nuclear antigen)
- SFPQ (splicing factor proline and glutamine rich)
- R3HDM1 (R3H domain containing 1)
- EIF1AX (eukaryotic translation initiation factor 1A X-linked)
- HNRNPA3 (heterogeneous nuclear ribonucleoprotein A3)
- DDX39A (DExD-box helicase 39A)
- NASP (nuclear autoantigenic sperm protein)
